Bach2 (BTB and CNC homology, basic leucine zipper transcription factor 2)
Mus musculus, TFLink, small-scale evidence

Targets (1):
- Prdm1 (PR domain containing 1, with ZNF domain): chromatin immunoprecipitation assay, inferred by curator [GTRD, TRRUST]; PMID 17046816, 27924024, 29087512, 21296099
